Set: protein homotetramerization
Species: Homo sapiens
Database: Harmonizome dataset GO Biological Process Annotations 2023
Description: The formation of a protein homotetramer, a macromolecular structure consisting of four noncovalently associated identical subunits. (Gene Ontology, GO_0051289)
Link: http://amigo.geneontology.org/amigo/term/GO_0051289
Set type: biological process
Association: gene-biological process associations from curated gene annotations
Measurement: association by literature curation

Genes (54):
- ACACA (acetyl-CoA carboxylase alpha)
- ACACB (acetyl-CoA carboxylase beta)
- ACOT13 (acyl-CoA thioesterase 13)
- ALDH1A2 (aldehyde dehydrogenase 1 family member A2)
- ALDH1A3 (aldehyde dehydrogenase 1 family member A3)
- ALDH9A1 (aldehyde dehydrogenase 9 family member A1)
- ALDOA (aldolase, fructose-bisphosphate A)
- APIP (APAF1 interacting protein)
- APLP2 (amyloid beta precursor like protein 2)
- AQP10 (aquaporin 10)
- AQP2 (aquaporin 2)
- AQP4 (aquaporin 4)
- AQP5 (aquaporin 5)
- B2M (beta-2-microglobulin)
- CBR4 (carbonyl reductase 4)
- CBY1 (chibby 1, beta catenin antagonist)
- CLU (clusterin)
- CRYZ (crystallin zeta)
- CTH (cystathionine gamma-lyase)
- DEFA5 (defensin alpha 5)
- GBP5 (guanylate binding protein 5)
- GLS (glutaminase)
- GNMT (glycine N-methyltransferase)
- GOLGA2 (golgin A2)
- HCN1 (hyperpolarization activated cyclic nucleotide gated potassium channel 1)
- HPRT1 (hypoxanthine phosphoribosyltransferase 1)
- HSD17B10 (hydroxysteroid 17-beta dehydrogenase 10)
- KCNJ12 (potassium inwardly rectifying channel subfamily J member 12)
- KCNJ2 (potassium inwardly rectifying channel subfamily J member 2)
- KIF25 (kinesin family member 25)
- MAT1A (methionine adenosyltransferase 1A)
- MCOLN1 (mucolipin TRP cation channel 1)
- ME1 (malic enzyme 1)
- OSBPL2 (oxysterol binding protein like 2)
- PKD2 (polycystin 2, transient receptor potential cation channel)
- PKD2L1 (polycystin 2 like 1, transient receptor potential cation channel)
- RYR1 (ryanodine receptor 1)
- RYR3 (ryanodine receptor 3)
- SAMHD1 (SAM and HD domain containing deoxynucleoside triphosphate triphosphohydrolase 1)
- SHMT1 (serine hydroxymethyltransferase 1)
- SHMT2 (serine hydroxymethyltransferase 2)
- SOD2 (superoxide dismutase 2)
- SSBP1 (single stranded DNA binding protein 1)
- SYCP1 (synaptonemal complex protein 1)
- TDO2 (tryptophan 2,3-dioxygenase)
- THG1L (tRNA-histidine guanylyltransferase 1 like)
- TK1 (thymidine kinase 1)
- TNPO1 (transportin 1)
- TRPA1 (transient receptor potential cation channel subfamily A member 1)
- TRPM4 (transient receptor potential cation channel subfamily M member 4)
- TRPV1 (transient receptor potential cation channel subfamily V member 1)
- TRPV5 (transient receptor potential cation channel subfamily V member 5)
- UPB1 (beta-ureidopropionase 1)
- USP16 (ubiquitin specific peptidase 16)
